Organism: Homo sapiens
Source: Human Phenotype Ontology gene annotations

Genes with this phenotype in their diseases (1):
- SOX9 (SRY-box transcription factor 9): campomelic dysplasia (OMIM:114290, 3/6)

Phenotype: Pretibial dimple
A groove or crease on the shins (pretibial, i.e., over the shin bone). Pretibial creases may be obvious at birth and may range from 3 cm to over 15 cm in length and lengthen as the limb grows. They appear as an elongated dimple because of the attachment of skin to underlying tissue (e.g., to the tibia). The dimple or crease grows in proportion to the growth of the leg.
Identifier: HP:0032538
Parent terms: is a Skin dimple
